microRNA set: positive regulation of cardiac muscle cell differentiation (GO:2000727)
Species: Mus musculus
Database: miEAA, GO Annotations mature

microRNAs (1):
- mmu-miR-1a-3p
